Organism: Macaca mulatta
Source: Gene Ontology annotations
Aspect: biological process
Evidence codes: IEA electronic annotation

Genes annotated directly: involved in, IEA (6):
- MRE11 (MRE11 homolog, double strand break repair nuclease)
- RAD50 (RAD50 double strand break repair protein)
- RBBP8 (RB binding protein 8, endonuclease)
- NBN (nibrin)
- EXO1 (exonuclease 1)
- SAMHD1 (SAM and HD domain containing deoxynucleoside triphosphate triphosphohydrolase 1)

GO term: DNA strand resection involved in replication fork processing
The 5' to 3' exonucleolytic resection of DNA at the site of a stalled replication fork that contributes to replication fork processing.
Identifier: GO:0110025
Parent terms: is a DNA metabolic process; part of replication fork processing
